mRNA splice site recognition
Homo sapiens, Harmonizome dataset GO Biological Process Annotations 2025

Link: http://amigo.geneontology.org/amigo/term/GO:0006376
Set type: biological process
Association: gene-biological process associations from curated gene annotations
Measurement: association by literature curation

Genes (30):
- SF3A2 (splicing factor 3a subunit 2)
- ISY1-RAB43 (ISY1-RAB43 readthrough)
- SFSWAP (splicing factor SWAP)
- CELF6 (CUGBP Elav-like family member 6)
- PUF60 (poly(U) binding splicing factor 60)
- SNRPC (small nuclear ribonucleoprotein polypeptide C)
- SF1 (splicing factor 1)
- KHDC4 (KH domain containing 4, pre-mRNA splicing factor)
- SRSF12 (serine and arginine rich splicing factor 12)
- SLU7 (spliceosome associated SLU7)
- SRSF5 (serine and arginine rich splicing factor 5)
- SETX (senataxin)
- PRPF39 (pre-mRNA processing factor 39)
- LUC7L2 (LUC7 like 2, pre-mRNA splicing factor)
- CELF4 (CUGBP Elav-like family member 4)
- SF3A1 (splicing factor 3a subunit 1)
- SRSF10 (serine and arginine rich splicing factor 10)
- LUC7L3 (LUC7 like 3 pre-mRNA splicing factor)
- LUC7L (LUC7 like)
- SRSF9 (serine and arginine rich splicing factor 9)
- YTHDC1 (YTH N6-methyladenosine RNA binding protein C1)
- PSIP1 (PC4 and SRSF1 interacting protein 1)
- CELF3 (CUGBP Elav-like family member 3)
- NOL3 (nucleolar protein 3)
- CELF5 (CUGBP Elav-like family member 5)
- SRSF6 (serine and arginine rich splicing factor 6)
- CELF2 (CUGBP Elav-like family member 2)
- SF3A3 (splicing factor 3a subunit 3)
- SRSF1 (serine and arginine rich splicing factor 1)
- CELF1 (CUGBP Elav-like family member 1)
